ITPRIPL1 (Homo sapiens): relations recorded in MSigDB transcription factor motif sets

ITPRIPL1 has its expression controlled by ETS1; GABPA; GABPB2; MEIS1; SP1; SPI1.